resistance to chemicals: decreased (oleate)
Saccharomyces cerevisiae S288C, Saccharomyces Genome Database phenotype annotations

Parent terms: is a resistance to chemicals: decreased

Genes whose perturbation gives this phenotype (138):
- RPL8A (60S ribosomal protein eL8 RPL8A): null, systematic mutation set PMID:17151231
- CQD2 (Cqd2p): null, classical genetics, YNBGO | elevated temperature (37°C), slower growth in the presence of oleate at elevated temperatures PMID:31483742
- PEX12 (ubiquitin-protein ligase peroxin 12): null, systematic mutation set PMID:17151231
- DFG5 (putative mannan endo-1,6-alpha-mannosidase): null, systematic mutation set PMID:17151231
- PEX7 (Pex7p): null, systematic mutation set PMID:17151231
- NDI1 (NADH-ubiquinone reductase (H(+)-translocating) NDI1): null, systematic mutation set PMID:17151231
- BUD23 (18S rRNA (guanine1575-N7)-methyltransferase): null, systematic mutation set PMID:17151231
- SAM37 (SAM complex subunit SAM37): null, systematic mutation set PMID:17151231
- MTC7 (Mtc7p): null, systematic mutation set PMID:17151231
- OPT1 (oligopeptide transporter OPT1): null, systematic mutation set PMID:17151231
- LOA1 (lysophosphatidic acid acyltransferase LOA1): null, systematic mutation set PMID:17151231
- GPT2 (bifunctional glycerol-3-phosphate/glycerone-phosphate O-acyltransferase GPT2): null, classical genetics PMID:17151231; null, systematic mutation set PMID:17151231
- ROM1 (Rho family guanine nucleotide exchange factor ROM1): null, systematic mutation set PMID:17151231
- ATG17 (protein kinase regulatory subunit ATG17): null, systematic mutation set PMID:17151231
- AVL9 (Avl9p): null, systematic mutation set PMID:17151231
- NBP2 (adaptor protein NBP2): null, systematic mutation set PMID:17151231
- CTF8 (Ctf8p): null, systematic mutation set PMID:17151231
- HTZ1 (histone H2AZ): null, systematic mutation set PMID:17151231
- RCF2 (Rcf2p): null, systematic mutation set PMID:17151231
- PEX15 (Pex15p): null, systematic mutation set PMID:17151231
- DJP1 (Djp1p): null, systematic mutation set PMID:17151231
- YFR035C (uncharacterized protein): null, systematic mutation set PMID:17151231
- YLL020C: null, systematic mutation set PMID:17151231
- ZAP1 (Zap1p): null, systematic mutation set PMID:17151231
- BUD22 (Bud22p): null, systematic mutation set PMID:17151231
- ELO2 (fatty acid elongase ELO2): null, classical genetics PMID:17151231; null, systematic mutation set PMID:17151231
- RPS11A (40S ribosomal protein uS17 RPS11A): null, systematic mutation set PMID:17151231
- PEX4 (E2 ubiquitin-protein ligase peroxin 4): null, systematic mutation set PMID:17151231
- BUD31 (U2 snRNP complex subunit BUD31): null, systematic mutation set PMID:17151231
- SOD1 (superoxide dismutase SOD1): null, systematic mutation set PMID:17151231
- RRN10 (Rrn10p): null, systematic mutation set PMID:17151231
- YJL211C: null, systematic mutation set PMID:17151231
- SPT7 (SAGA histone acetyltransferase complex subunit SPT7): null, systematic mutation set PMID:17151231
- AKR1 (palmitoyltransferase AKR1): null, systematic mutation set PMID:17151231
- PAT1 (deadenylation-dependent mRNA-decapping factor PAT1): null, systematic mutation set PMID:17151231
- FOX2 (bifunctional hydroxyacyl-CoA dehydrogenase/enoyl-CoA hydratase FOX2): null, systematic mutation set PMID:17151231
- RPL34B (60S ribosomal protein eL34 RPL34B): null, systematic mutation set PMID:17151231
- DIA2 (DNA-binding SCF ubiquitin ligase subunit DIA2): null, systematic mutation set PMID:17151231
- PEX3 (Pex3p): null, systematic mutation set PMID:17151231
- IES2 (Ies2p): null, systematic mutation set PMID:17151231
- POT1 (acetyl-CoA C-acyltransferase): null, systematic mutation set PMID:17151231
- SRB2 (Srb2p): null, systematic mutation set PMID:17151231
- RPA49 (DNA-directed RNA polymerase I subunit RPA49): null, systematic mutation set PMID:17151231
- PGD1 (Pgd1p): null, systematic mutation set PMID:17151231
- PEX14 (Pex14p): null, systematic mutation set PMID:17151231
- SIN3 (transcriptional regulator SIN3): null, systematic mutation set PMID:17151231
- VPS69 (Dubious open reading frame; unlikely to encode a functional protein, based on available experimental and comparative sequence data; not conserved in closely related Saccharomyces species; 85% of ORF overlaps the verified gene SRP54; deletion causes a vacuolar protein sorting defect): null, systematic mutation set PMID:17151231
- TIF3 (Tif3p): null, systematic mutation set PMID:17151231
- UBA4 (Uba4p): null, systematic mutation set PMID:17151231
- ILM1 (Ilm1p): null, classical genetics PMID:17151231; null, systematic mutation set PMID:17151231
- MED2 (Med2p): null, systematic mutation set PMID:17151231
- SWR1 (chromatin-remodeling protein SWR1): null, systematic mutation set PMID:17151231
- PTC1 (type 2C protein phosphatase PTC1): null, systematic mutation set PMID:17151231
- SKN7 (kinase-regulated stress-responsive transcription factor SKN7): null, systematic mutation set PMID:17151231
- SAC1 (phosphatidylinositol-3-phosphatase SAC1): null, systematic mutation set PMID:17151231
- CBS1 (Cbs1p): null, systematic mutation set PMID:17151231
- OAF1 (oleate-activated transcription factor OAF1): null, systematic mutation set PMID:17151231
- SRB5 (Srb5p): null, systematic mutation set PMID:17151231
- PEX1 (AAA family ATPase peroxin 1): null, systematic mutation set PMID:17151231
- MFM1 (Mfm1p): null, systematic mutation set PMID:17151231
- KCS1 (inositol polyphosphate kinase KCS1): null, systematic mutation set PMID:17151231
- RPN4 (stress-regulated transcription factor RPN4): null, systematic mutation set PMID:17151231
- GSH1 (glutamate--cysteine ligase): null, systematic mutation set PMID:17151231
- GIP2 (Gip2p): null, systematic mutation set PMID:17151231
- SRO7 (Rab GTPase-binding protein SRO7): null, systematic mutation set PMID:17151231
- PEX22 (ubiquitin-protein transferase activating protein PEX22): null, systematic mutation set PMID:17151231
- ARP6 (Arp6p): null, systematic mutation set PMID:17151231
- STE11 (mitogen-activated protein kinase kinase kinase STE11): null, systematic mutation set PMID:17151231
- PAC10 (tubulin-binding prefolding complex subunit PAC10): null, systematic mutation set PMID:17151231
- MDM30 (SCF ubiquitin ligase complex subunit MDM30): null, systematic mutation set PMID:17151231
- IRC25 (Irc25p): null, systematic mutation set PMID:17151231
- SHP1 (protein phosphatase regulator SHP1): null, systematic mutation set PMID:17151231
- NCS2 (Ncs2p): null, systematic mutation set PMID:17151231
- PEX10 (ubiquitin-protein ligase peroxin 10): null, systematic mutation set PMID:17151231
- TIM18 (Tim18p): null, systematic mutation set PMID:17151231
- UBR2 (putative ubiquitin-protein ligase UBR2): null, systematic mutation set PMID:17151231
- PEX5 (Pex5p): null, systematic mutation set PMID:17151231
- PHB1 (prohibitin subunit PHB1): null, systematic mutation set PMID:17151231
- SSZ1 (ribosome-associated complex protein SSZ1): null, systematic mutation set PMID:17151231
- ADO1 (adenosine kinase): null, systematic mutation set PMID:17151231
- SPF1 (ion-transporting P-type ATPase SPF1): null, systematic mutation set PMID:17151231
- PEX17 (Pex17p): null, systematic mutation set PMID:17151231
- YNL120C: null, systematic mutation set PMID:17151231
- GAL11 (Gal11p): null, systematic mutation set PMID:17151231
- VPS4 (AAA family ATPase VPS4): null, systematic mutation set PMID:17151231
- SIT4 (type 2A-related serine/threonine-protein phosphatase SIT4): null, classical genetics PMID:17151231
- BUD14 (protein phosphatase regulator BUD14): null, systematic mutation set PMID:17151231
- GEP4 (phosphatidylglycerophosphatase): null, systematic mutation set PMID:17151231
- SPO7 (Nem1-Spo7 phosphatase regulatory subunit SPO7): null, systematic mutation set PMID:17151231
- MDM10 (Mdm10p): null, systematic mutation set PMID:17151231
- HOF1 (formin-binding protein HOF1): null, systematic mutation set PMID:17151231
- SOH1 (mediator complex subunit SOH1): null, systematic mutation set PMID:17151231
- WHI3 (mRNA-binding protein WHI3): null, systematic mutation set PMID:17151231
- MDM20 (Mdm20p): null, systematic mutation set PMID:17151231
- CAR2 (ornithine-oxo-acid transaminase): null, systematic mutation set PMID:17151231
- SND3 (Snd3p): null, systematic mutation set PMID:17151231
- KNS1 (serine/threonine protein kinase KNS1): null, systematic mutation set PMID:17151231
- XRN1 (chromatin-binding exonuclease XRN1): null, systematic mutation set PMID:17151231
- POX1 (acyl-CoA oxidase): null, systematic mutation set PMID:17151231
- IRA2 (Ras GTPase activating protein IRA2): null, systematic mutation set PMID:17151231
- PEX6 (AAA family ATPase peroxin 6): null, classical genetics PMID:17151231; null, systematic mutation set PMID:17151231
- URM1 (ubiquitin-related modifier URM1): null, systematic mutation set PMID:17151231
- YGL152C: null, systematic mutation set PMID:17151231
- GON7 (chromatin DNA-binding EKC/KEOPS complex subunit GON7): null, systematic mutation set PMID:17151231
- RPL19B (60S ribosomal protein eL19 RPL19B): null, systematic mutation set PMID:17151231
- MDL2 (ATP-binding cassette permease MDL2): null, systematic mutation set PMID:17151231
- SGO1 (Sgo1p): null, systematic mutation set PMID:17151231
- PRS3 (ribose phosphate diphosphokinase subunit PRS3): null, systematic mutation set PMID:17151231
- NDE1 (NADH-ubiquinone reductase (H(+)-translocating) NDE1): null, systematic mutation set PMID:17151231
- NAT3 (peptide alpha-N-acetyltransferase complex B subunit NAT3): null, systematic mutation set PMID:17151231
- RPB4 (DNA-directed RNA polymerase II subunit RPB4): null, systematic mutation set PMID:17151231
- ADR1 (DNA-binding transcription factor ADR1): null, systematic mutation set PMID:17151231
- PEX8 (Pex8p): null, systematic mutation set PMID:17151231
- MET18 (Met18p): null, systematic mutation set PMID:17151231
- RSC2 (Rsc2p): null, systematic mutation set PMID:17151231
- GGC1 (Ggc1p): null, systematic mutation set PMID:17151231
- YOL050C: null, systematic mutation set PMID:17151231
- LEA1 (U2 snRNP complex subunit LEA1): null, systematic mutation set PMID:17151231
- RBL2 (Rbl2p): null, systematic mutation set PMID:17151231
- RAM1 (protein farnesyltransferase): null, systematic mutation set PMID:17151231
- MUB1 (MYND-type zinc finger protein MUB1): null, systematic mutation set PMID:17151231
- SPT21 (Spt21p): null, systematic mutation set PMID:17151231
- HIR2 (Hir2p): null, systematic mutation set PMID:17151231
- GIM4 (tubulin-binding prefolding complex subunit GIM4): null, systematic mutation set PMID:17151231
- PEX19 (Pex19p): null, systematic mutation set PMID:17151231
- MOG1 (Ran GTPase-binding protein MOG1): null, systematic mutation set PMID:17151231
- THP1 (Thp1p): null, systematic mutation set PMID:17151231
- CLA4 (serine/threonine protein kinase CLA4): null, systematic mutation set PMID:17151231
- PRE9 (proteasome core particle subunit alpha 3): null, systematic mutation set PMID:17151231
- PDE2 (3',5'-cyclic-nucleotide phosphodiesterase PDE2): null, systematic mutation set PMID:17151231
- PEX25 (Pex25p): null, systematic mutation set PMID:17151231
- RPS8A (40S ribosomal protein eS8 RPS8A): null, systematic mutation set PMID:17151231
- SAP190 (Sap190p): null, classical genetics PMID:17151231; null, systematic mutation set PMID:17151231
- YAF9 (YEATS domain-containing protein YAF9): null, systematic mutation set PMID:17151231
- RPL12B (60S ribosomal protein uL11 RPL12B): null, systematic mutation set PMID:17151231
- PEX13 (peroxin PEX13): null, systematic mutation set PMID:17151231
- MIS1 (trifunctional formate-tetrahydrofolate ligase/methenyltetrahydrofolate cyclohydrolase/methylenetetrahydrofolate dehydrogenase MIS1): null, systematic mutation set PMID:17151231
- VPS71 (Vps71p): null, systematic mutation set PMID:17151231
